Organism: Mus musculus (genes given as human orthologs)
Source: ChEA3, ENCODE ChIP-seq library
Content: genes bound by the factor in one ENCODE ChIP-seq experiment

Putative targets (102):
KDM3B, BAZ1A, INTS1, HOMER1, HNRNPUL1, UBA3, LEKR1, BRD2, MOCOS, SPAG4, PRDX1, KDM1A, UBC, NQO1, GINS2, GSTA3, METTL3, TCHP, VPS37B, CXCL5, CYB5A, PIR, TBXAS1, SLC6A9, RNF166,
CHPF2, ATP5IF1, TBL3, NEAT1, UBE2I, RRP1, ANKRD46, CTU2, GALNT11, NUMBL, BOLA3, SPTA1, DPP8, MMP19, ARHGDIB, API5, ABCB6, COPS8, TREML4, BRAF, ENO1, BACH1, CDC25C, MIPEP, AARS2,
TSPAN5, DDX46, RBKS, BRWD1, FTH1, LOXL3, MT3, ANKRD55, WDR70, SMIM8, CMTR1, FAM227B, ALDOA, DNAJC11, RAB12, POLR2J, RHOT1, TMEM198, TINF2, HECA, RALGAPA1, EMC9, STOML1, DOK1, CHPF,
ESD, GCLM, ADRM1, PITHD1, TCP11L1, SRRD, PSKH1, XTBD1, BLVRB, DNAJA2, KCNQ1OT1, HPS4, TTC5, BNIP3, LRRC59, FDXR, ERO1A, MRPS2, TALDO1, SMARCD1, KEAP1, NAPA, CSNK2A2, SPTBN4, AOX1,
SLC48A1, BABAM2

Experiment (factor, cell type, genome): GABPA MELCELLLINE MM9
